Gene list: medulla oblongata
Species: Danio rerio
Database: FishEnrichr library Phenotype GeneRIF
Set type: genes linked to the term through PubMed papers that mention both

Genes (9):
cnr1, fgf1a, phox2bb, smad3a, smad3b, kiss1, slc6a5, etv5b, cart4
